Organism: Caenorhabditis elegans
Source: WormEnrichr library Coexpression Predicted GO Biological Process 2018
Set type: genes predicted for the term from their co-expression with genes already linked to it

Genes (71):
- ags-3 (Activator of G protein signaling;TPR_REGION domain-containing protein;Tetratricopeptide repeat protein 28)
- apc-11 (Anaphase-promoting complex subunit 11)
- arf-1 (ADP-ribosylation factor 1-like 2)
- ash-2 (B30.2/SPRY domain-containing protein;Set1/Ash2 histone methyltransferase complex subunit ash-2)
- bra-1 (MYND-type domain-containing protein)
- C56E6.2 (Ras-related protein Rab-21)
- cdc-73 (Cell division cycle protein 73)
- cdk-4 (Cyclin-dependent kinase 4 homolog)
- cdl-1 (Histone RNA hairpin-binding protein)
- ceh-21 (Homeobox protein ceh-21)
- ceh-38 (Homeobox protein ceh-38;One cut domain family member)
- cks-1 (Cyclin-dependent kinases regulatory subunit)
- cyb-1 (G2/mitotic-specific cyclin-B1)
- dhhc-1 (Palmitoyltransferase)
- dpff-1 (Zinc finger protein dpff-1)
- dpy-27 (Chromosome condensation protein dpy-27)
- dpy-30 (Dosage compensation protein dpy-30)
- egl-26 (Egg-laying defective protein 26)
- ekl-4 (DNA methyltransferase 1-associated protein 1)
- elof-1 (Transcription elongation factor 1 homolog)
- F22B5.10 (Calcium load-activated calcium channel homolog)
- F54E7.9 (N-terminal methionine N(alpha)-acetyltransferase NatE)
- fkb-1 (peptidylprolyl isomerase)
- flh-3 (FLYWCH transcription factor 3)
- fox-1 (Sex determination protein fox-1)
- hel-1 (Spliceosome RNA helicase DDX39B homolog)
- his-72 (Histone H3.3 type 2)
- hmg-1.1 (HMG box domain-containing protein)
- hmg-1.2 (High mobility group protein 1.2)
- hpl-1 (Chromobox protein homolog hpl-1)
- hsb-1 (Heat shock factor-binding protein 1)
- knl-3 (Kinetochore NuLl)
- let-607 (CREB-H transcription factor homolog let-607)
- lig-4 (DNA ligase IV)
- lin-26 (Transcription factor lin-26)
- lin-37 (uncharacterized protein)
- lin-40 (DIOX_N domain-containing protein;ELM2 domain-containing protein)
- lsm-3 (U6 snRNA-associated Sm-like protein LSm3)
- lsy-2 (Zinc finger protein lsy-2)
- madf-2 (MADF domain-containing protein)
- mag-1 (Protein mago nashi homolog)
- mbk-2 (Dual specificity tyrosine-phosphorylation-regulated kinase mbk-2)
- mdt-18 (Mediator of RNA polymerase II transcription subunit 18)
- memb-1 (Golgi SNAP receptor complex member 2 homolog memb-1)
- mig-2 (Ras-related C3 botulinum toxin substrate 1;Signal recognition particle protein)
- mog-3 (Pre-mRNA-splicing factor CWC25 homolog)
- mrg-1 (Mortality factor related protein 1)
- nfyb-1 (Nuclear transcription factor Y subunit nfyb-1)
- pap-1 (Poly(A) polymerase)
- pbrm-1 (Bromo domain-containing protein;HMG box domain-containing protein)
- pen-2 (Gamma-secretase subunit pen-2)
- pigu-1 (GPI transamidase component GAB1)
- rnp-1 (RNA-binding protein rnp-1)
- rpb-7 (DNA-directed RNA polymerase II subunit RPB7)
- rsp-4 (putative splicing factor, arginine/serine-rich 4)
- rsp-6 (putative splicing factor, arginine/serine-rich 6)
- sam-4 (BLOC-1-related complex subunit 5)
- sel-12 (Presenilin sel-12)
- sex-1 (Steroid hormone receptor family member cnr14)
- sld-5 (DNA replication complex GINS protein SLD5;DNA replication complex GINS protein SLD5 C-terminal domain-containing protein)
- sms-2 (Phosphatidylcholine:ceramide cholinephosphotransferase 2)
- snr-1 (Small nuclear ribonucleoprotein Sm D3)
- snrp-3 (U1 small nuclear ribonucleoprotein C)
- sorf-1 (Suppressor of organelle fusion 1)
- taf-10 (Transcription initiation factor TFIID subunit 10)
- top-1 (DNA topoisomerase 1)
- ubc-3 (UBC core domain-containing protein;UBIQUITIN_CONJUGAT_2 domain-containing protein)
- vps-28 (Vacuolar protein sorting-associated protein 28 homolog)
- W09G3.8 (Immediate early response 3-interacting protein 1)
- Y41E3.8 (Glycine Rich Secreted Protein)
- Y54G11A.9 (Core domain-containing protein)

Set: heparan sulfate proteoglycan metabolic process (GO:0030201)
